phosphatidylserine catabolic process
Canis lupus familiaris, Gene Ontology annotations

The chemical reactions and pathways resulting in the breakdown of phosphatidylserines, any of a class of glycerophospholipids in which the phosphatidyl group is esterified to the hydroxyl group of L-serine.

Identifier: GO:0006660
Synonyms: phosphatidylserine breakdown; phosphatidylserine catabolism; phosphatidylserine degradation
Parent terms: is a phosphatidylserine metabolic process; is a modified amino acid catabolic process; is a glycerophospholipid catabolic process
Aspect: biological process
Evidence codes: IBA biological aspect of ancestor; IEA electronic annotation

Genes annotated directly (4):
- ABHD16B (abhydrolase domain containing 16B): involved in, IEA
- ABHD16A (abhydrolase domain containing 16A, phospholipase): involved in, IBA; IEA
- ABHD12B (abhydrolase domain containing 12B): involved in, IBA; IEA
- ABHD12 (abhydrolase domain containing 12, lysophospholipase): involved in, IBA; IEA
